Organism: Canis lupus familiaris
Source: Gene Ontology annotations
Aspect: biological process
Evidence codes: IBA biological aspect of ancestor; IEA electronic annotation

Genes annotated directly (1):
- KIF26A (kinesin family member 26A): involved in, IBA; IEA

Genes annotated directly: involved in, IEA (6):
CAMK2A, IGSF10, NSMF, PHACTR1, NTNG2, CAMK2B

Further genes annotated to more specific terms (10):
ARHGEF2, DAB2IP, KIF20B, NEXMIF, NIPBL, PLAA, RAPGEF2, SEMA6A, SHTN1, ZNF609

GO term: regulation of neuron migration
Any process that modulates the frequency, rate or extent of neuron migration.
Identifier: GO:2001222
Synonyms: regulation of neuron chemotaxis; regulation of neuronal migration
Parent terms: is a regulation of cell migration
Regulates: regulates neuron migration
Child terms with annotated genes: negative regulation of neuron migration (1); positive regulation of neuron migration (10)
